Organism: Homo sapiens
Source: Probes & Drugs

Targets (4):
- CTSB (cathepsin B): biochemical pActivity 5.98; cellular pActivity 7.77
- CTSK (cathepsin K): biochemical pActivity 9.41
- CTSL (cathepsin L): biochemical pActivity 5.22; cellular pActivity 6.47
- CTSS (cathepsin S): biochemical pActivity 4.33; cellular pActivity 6.1

Compound: L-006235
